Organism: Homo sapiens
Source: DSigDB
Evidence: PubChem bioassay activity

Targets (1):
- PTPN7 (protein tyrosine phosphatase non-receptor type 7)

Compound: N-CYCLOHEXYL-N'-PHENYLUREA
